Organism: Homo sapiens
Source: Enrichr library HuBMAP ASCTplusB augmented 2022
Set type: marker genes of a cell type
Resource: https://hubmapconsortium.github.io/ccf-asct-reporter/

Genes (106):
- ELF5 (E74 like ETS transcription factor 5)
- COL1A2 (collagen type I alpha 2 chain)
- PTGIS (prostaglandin I2 synthase)
- SLIT3 (slit guidance ligand 3)
- GJB6 (gap junction protein beta 6)
- F10 (coagulation factor X)
- ITGA11 (integrin subunit alpha 11)
- PDGFRB (platelet derived growth factor receptor beta)
- COL6A2 (collagen type VI alpha 2 chain)
- PODN (podocan)
- AQP3 (aquaporin 3 (Gill blood group))
- ELN (elastin)
- AQP5 (aquaporin 5)
- FXYD3 (FXYD domain containing ion transport regulator 3)
- MRGPRF (MAS related GPR family member F)
- HOPX (HOP homeobox)
- FBLN2 (fibulin 2)
- LYPD3 (LY6/PLAUR domain containing 3)
- PIP (prolactin induced protein)
- PCOLCE (procollagen C-endopeptidase enhancer)
- GJB5 (gap junction protein beta 5)
- LDB2 (LIM domain binding 2)
- LMOD1 (leiomodin 1)
- PLPP3 (phospholipid phosphatase 3)
- OLFML3 (olfactomedin like 3)
- MFAP4 (microfibril associated protein 4)
- GLT8D2 (glycosyltransferase 8 domain containing 2)
- MASP1 (MBL associated serine protease 1)
- KLK5 (kallikrein related peptidase 5)
- HMGCS2 (3-hydroxy-3-methylglutaryl-CoA synthase 2)
- COL17A1 (collagen type XVII alpha 1 chain)
- MXRA8 (matrix remodeling associated 8)
- TMEM119 (transmembrane protein 119)
- CD248 (CD248 molecule)
- S100A14 (S100 calcium binding protein A14)
- GATA3 (GATA binding protein 3)
- TP53AIP1 (tumor protein p53 regulated apoptosis inducing protein 1)
- PKP1 (plakophilin 1)
- ITGA8 (integrin subunit alpha 8)
- DSG3 (desmoglein 3)
- SSC5D (scavenger receptor cysteine rich family member with 5 domains)
- OXGR1 (oxoglutarate receptor 1)
- SCGB2A2 (secretoglobin family 2A member 2)
- NXPH3 (neurexophilin 3)
- CALHM5 (calcium homeostasis modulator family member 5)
- CNN1 (calponin 1)
- THY1 (Thy-1 cell surface antigen)
- RAB25 (RAB25, member RAS oncogene family)
- KRT26 (keratin 26)
- CAPNS2 (calpain small subunit 2)
- IRAG1 (inositol 1,4,5-triphosphate receptor associated 1)
- SCGB2A1 (secretoglobin family 2A member 1)
- ADAMTS2 (ADAM metallopeptidase with thrombospondin type 1 motif 2)
- GJB3 (gap junction protein beta 3)
- ADGRA2 (adhesion G protein-coupled receptor A2)
- CALML3 (calmodulin like 3)
- KRT15 (keratin 15)
- MPZL2 (myelin protein zero like 2)
- VSTM4 (V-set and transmembrane domain containing 4)
- GLI2 (GLI family zinc finger 2)
- KRT5 (keratin 5)
- EVPL (envoplakin)
- FOXI1 (forkhead box I1)
- ADGRF4 (adhesion G protein-coupled receptor F4)
- DCD (dermcidin)
- ADAM33 (ADAM metallopeptidase domain 33)
- TAGLN (transgelin)
- CACNA1C (calcium voltage-gated channel subunit alpha1 C)
- LHFPL7 (LHFPL tetraspan subfamily member 7)
- TP63 (tumor protein p63)
- COL6A3 (collagen type VI alpha 3 chain)
- KLK8 (kallikrein related peptidase 8)
- COL8A2 (collagen type VIII alpha 2 chain)
- FBLN5 (fibulin 5)
- SVEP1 (sushi, von Willebrand factor type A, EGF and pentraxin domain containing 1)
- CERS3 (ceramide synthase 3)
- SFN (stratifin)
- ACVRL1 (activin A receptor like type 1)
- MUC7 (mucin 7, secreted)
- SCGB1D2 (secretoglobin family 1D member 2)
- LAD1 (ladinin 1)
- GPR87 (G protein-coupled receptor 87)
- MUCL1 (mucin like 1)
- SERPINB5 (serpin family B member 5)
- GNA15 (G protein subunit alpha 15)
- JCAD (junctional cadherin 5 associated)
- KRT77 (keratin 77)
- ANXA8 (annexin A8)
- LIMS2 (LIM zinc finger domain containing 2)
- PTK6 (protein tyrosine kinase 6)
- CXCL12 (C-X-C motif chemokine ligand 12)
- GSDMC (gasdermin C)
- SPDEF (SAM pointed domain containing ETS transcription factor)
- ACOX2 (acyl-CoA oxidase 2)
- SDC1 (syndecan 1)
- S100A2 (S100 calcium binding protein A2)
- KRT19 (keratin 19)
- TRIM29 (tripartite motif containing 29)
- SYNPO2 (synaptopodin 2)
- PDGFRA (platelet derived growth factor receptor alpha)
- ACTA2 (actin alpha 2, smooth muscle)
- SLC13A2 (solute carrier family 13 member 2)
- SDR16C5 (short chain dehydrogenase/reductase family 16C member 5)
- MYL9 (myosin light chain 9)
- CRISP3 (cysteine rich secretory protein 3)
- OBP2B (odorant binding protein 2B)

Gene list: Myoepithelial Cell Of Sweat gland - Skin
